Organism: Homo sapiens
Source: GenCC gene-disease validity submissions

Genes (1):
- CCDC47 (coiled-coil domain containing 47): definitive (autosomal recessive, Ambry Genetics); strong (autosomal recessive, Labcorp Genetics (formerly Invitae)) PMID:30401460; strong (autosomal recessive, G2P) PMID:30401460

Disease: trichohepatoneurodevelopmental syndrome
Identifier: MONDO:0032645
